# Pyruvate metabolism

Organism: Rattus norvegicus
Source: Reactome, Enrichment Map gene sets
Note: members projected from human orthologs

Genes (46):
- Armc8 (armadillo repeat containing 8)
- Dlat (dihydrolipoamide S-acetyltransferase)
- Dld (dihydrolipoamide dehydrogenase)
- Fahd1 (fumarylacetoacetate hydrolase domain containing 1)
- Gid4 (GID complex subunit 4)
- Gid8 (GID complex subunit 8 homolog)
- Glo1 (glyoxalase 1)
- Gpt (glutamic--pyruvic transaminase)
- Gstz1 (glutathione S-transferase zeta 1)
- Hagh (hydroxyacyl glutathione hydrolase)
- Ldha (lactate dehydrogenase A)
- Ldhal6b (lactate dehydrogenase A-like 6B)
- Ldhb (lactate dehydrogenase B)
- Ldhc (lactate dehydrogenase C)
- Maea (macrophage erythroblast attacher, E3 ubiquitin ligase)
- Me1 (malic enzyme 1)
- Me2 (malic enzyme 2)
- Me3 (malic enzyme 3)
- Mkln1 (muskelin 1)
- Nek1 (NIMA-related kinase 1)
- Pc (pyruvate carboxylase)
- Pdha1 (pyruvate dehydrogenase E1 subunit alpha 1)
- Pdha1l1 (pyruvate dehydrogenase (lipoamide) alpha 1-like 1)
- Pdha2 (pyruvate dehydrogenase E1 subunit alpha 2)
- Pdhb (pyruvate dehydrogenase E1 subunit beta)
- Pdhx (pyruvate dehydrogenase complex, component X)
- Pdk1 (pyruvate dehydrogenase kinase 1)
- Pdk2 (pyruvate dehydrogenase kinase 2)
- Pdk3 (pyruvate dehydrogenase kinase 3)
- Pdk4 (pyruvate dehydrogenase kinase 4)
- Pdp1 (pyruvate dehydrogenase phosphatase catalytic subunit 1)
- Pdp2 (pyruvate dehydrogenase phosphatase catalytic subunit 2)
- Pdpr (pyruvate dehydrogenase phosphatase regulatory subunit)
- Pgam5 (PGAM family member 5, mitochondrial serine/threonine protein phosphatase)
- Pklr (pyruvate kinase L/R)
- Pkml1 (pyruvate kinase M1/2 like 1)
- Ranbp9 (RAN binding protein 9)
- Rmnd5a (required for meiotic nuclear division 5 homolog A)
- Rmnd5b (required for meiotic nuclear division 5 homolog B)
- Rps27a (ribosomal protein S27a)
- Sirt4 (sirtuin 4)
- Ubb (ubiquitin B)
- Ubbl1 (ubiquitin B like 1)
- Ubc (ubiquitin C)
- Vdac1 (voltage-dependent anion channel 1)
- Wdr26 (WD repeat domain 26)

Identifier: R-RNO-70268.1
